# ACVR1C human kinase ARCHS4 coexpression

Organism: Homo sapiens
Source: Enrichr library ARCHS4 Kinases Coexp
Set type: genes whose expression correlates most with the named gene across public RNA-seq samples
Resource: http://amp.pharm.mssm.edu/archs4

Genes (299):
ABCA5 ABCC8 ABLIM1 ABLIM2 ACACB ADCYAP1 ADIPOQ AKAIN1 AKAP11 ANKRD26P3 ANO3 AOC3 AQP7 ARFGEF3 ATP1B1 ATP6AP2 ATP8A1 ATP9A BMP5 BTBD3 BTNL9 C11orf87 C1QL3 C2CD4A CACNB2
CADM2 CADPS CALM1 CAPN13 CBX6 CCDC85A CD300LG CD46 CDH22 CDS2 CFC1 CFC1B CHGB CHN1 CHRDL1 CHST9 CIDEA CIDEC CIROZ CNKSR2 CNNM1 CNTN1 CNTN4 CPE CPEB4
CREG2 CRYBA2 CRYM CTBS CYP4V2 CYSTM1 DEPP1 DGKB DNAJC12 DNAJC6 DYNLT3 DZIP3 EDIL3 EDN3 EGR1 ELAPOR1 ELL2 ENPP2 ENPP5 ERO1B FAM135B FAM171B FAM76A FAP FFAR1
FGF12 FGF14 FNDC3A FNIP1 FP325317.1 FRMPD4 FRRS1L FXYD2 FXYD6-FXYD2 G6PC2 GABRA4 GABRA5 GABRB3 GABRG2 GAD2 GCG GCH1 GLRA1 GLRB GLS GPD1 GPIHBP1 GPR158 GRIA2 GRIA3
GRIN2A HADH HCFC2 HEPACAM2 HMGCLL1 HOOK1 HS6ST3 IAPP IDS IGIP INO80D INS INS-IGF2 ISL1 JAKMIP1 KCNA5 KCNC2 KCNIP2 KCNK1 KCNK16 KCNK3 KCNMA1 KCNMB2 KCTD12 KCTD16
KCTD4 KLF9 KLHL2 KRT222 KSR2 LEP LIMCH1 LIN7C LIPE LMBRD1 LMBRD2 LONRF2 LRP11 LRRIQ3 MAFA MAGEE1 MAN1A1 MBNL2 MCOLN3 MIA2 MICU3 MOB1B MRLN MRTFB MTMR7
MTUS2 MYO3A NAA20 NALCN NBEA NCAM2 NCKAP1 NECAB1 NEUROD1 NKX2-2 NOL4 NPTN NPTX2 NR0B1 NR3C2 PALS2 PAM PAPSS2 PARM1 PAX6 PCDH20 PCDHB4 PCLO PCMTD1 PCSK1
PCSK2 PDE3B PDE8A PDK4 PDX1 PDYN PDZD2 PEMT PER2 PER3 PFKFB2 PHKG1 PLAAT3 PLCB1 PLCXD3 PLIN1 PLIN4 PLPPR4 PNMA2 PON3 PPM1E PPP1R1A PPP1R9A PPP3CA PREPL
PRKACB PRKCE PTEN PTER PTPN20 PTPRN PTPRN2 PURA QPCT RAB3B RAI2 RASGRF1 REEP5 RFX6 RGS4 RGS7 RGS7BP RIMBP2 RIN2 RIPPLY2 RNF128 RP11-204M4.2 RP11-385J1.3 RP11-707M1.1 RRAGD
RTN4 SAMD12 SAR1B SCG2 SCG3 SCGN SCN2A SCOC SEC11C SEC22B SEMA5A SHISAL2B SIK2 SLC24A2 SLC25A34 SLC2A13 SLC30A8 SLC35F3 SLC4A10 SLC7A14 SLC7A2 SLC7A8 SNAP25 SORBS1 SOWAHA
SPCS1 SPOCK3 SRSF9P1 SSR1 SSR4 SSTR3 SSX2IP ST8SIA3 STXBP5 STXBP5L SUSD4 SYNGR4 SYNPR SYT16 SYT7 TACC1 TDRD5 TIAM1 TM4SF4 TMED4 TMED6 TMEM14A TMEM176B TMEM215 TMEM37
TMEM59 TPD52 TRARG1 TSPAN7 TSPYL1 TSPYL5 TTC39A TTLL7 TTR TVP23B UBE2W UCN3 UNC80 USH1C VWA5B2 WASL WNT4 WSB2 ZBTB20 ZDHHC2 ZNF204P ZNF365 ZNF483 ZNF776
